Organism: Mus musculus
Source: Alliance of Genome Resources curated wild-type expression
Aspect: anatomical structure

Genes expressed here (1):
- Lyve1 (lymphatic vessel endothelial hyaluronan receptor 1): (TS28, immunohistochemistry) PMID:21181199; (TS24, immunohistochemistry) PMID:21181199

Structure: renal cortical lymphatics
Identifier: EMAPA:31312
Parent terms: is a renal lymphatic; part of renal cortex
